C7orf63
Homo sapiens, miEAA, NPInter mature

microRNAs (20):
- hsa-miR-1305
- hsa-miR-1539
- hsa-miR-18a-3p
- hsa-miR-3136-5p
- hsa-miR-320a-3p
- hsa-miR-320b
- hsa-miR-320c
- hsa-miR-320d
- hsa-miR-373-3p
- hsa-miR-376a-3p
- hsa-miR-376b-3p
- hsa-miR-4272
- hsa-miR-4275
- hsa-miR-429
- hsa-miR-493-3p
- hsa-miR-548c-3p
- hsa-miR-570-3p
- hsa-miR-616-3p
- hsa-miR-633
- hsa-miR-888-3p
